# spermatogenic failure 35

Organism: Rattus norvegicus
Source: Alliance of Genome Resources disease annotations
Evidence codes: IEA electronic annotation

A spermatogenic failure characterized by multiple morphologic abnormalities of the flagella resulting in severely impaired sperm motility and infertility that has material basis in homozygous or compound heterozygous mutation in the QRICH2 gene on chromosome 17q25.1.

Associated genes (1):
- Qrich2 (glutamine rich 2): implicated via orthology, IEA based on QRICH2 (Hsa)

Identifier: DOID:0111914
Synonyms: QRICH2-RELATED CONDITION; SPGF35
Parent terms: is a autosomal recessive disease; is a spermatogenic failure
